# WWC family (WWC)

Organism: Homo sapiens
Source: HGNC gene groups

References: PMID:24682284.

Members (3):
- WWC1 (WW and C2 domain containing 1)
- WWC2 (WW and C2 domain containing 2)
- WWC3 (WWC family member 3)

Identifier: HGNC group 158
